# protein-malonyllysine demalonylase activity

Organism: Candidozyma auris
Source: Gene Ontology annotations
Aspect: molecular function
Evidence codes: IEA electronic annotation

Catalysis of the reaction: N(6)-malonyl-L-lysyl-[protein] + NAD+ + H2O = 2''-O-malonyl-ADP-D-ribose + nicotinamide + L-lysyl-[protein].

Genes annotated directly (1):
- B9J08_002594: enables, IEA

Identifier: GO:0036054
Synonyms: peptidyl-malonyllysine demalonylase activity; protein lysine demalonylation activity; protein malonyl lysine demalonylation activity
Parent terms: is a hydrolase activity, acting on carbon-nitrogen (but not peptide) bonds, in linear amides; is a catalytic activity, acting on a protein
